Organism: Arabidopsis thaliana
Source: Gene Ontology annotations
Aspect: cellular component
Further genes annotated only to more specific terms: 698
Evidence codes: EXP inferred from experiment; HDA high-throughput direct assay; IDA direct assay; IEA electronic annotation; TAS traceable author statement

Genes annotated directly (8):
- AT2G16800 (high-affinity nickel-transport family protein): located in, EXP PMID:32306898; IEA
- AT1G06270 (Pentatricopeptide repeat (PPR) superfamily protein): located in, HDA PMID:21908688
- AT5G02940 (ion channel POLLUX-like protein, putative (DUF1012)): located in, IDA PMID:34618095; IEA
- FAD7 (fatty acid desaturase 7): located in, TAS PMID:9368411
- AT4G35080 (high-affinity nickel-transport family protein): located in, EXP PMID:32306898; IEA
- NIP2 (NEP-interacting protein 2): located in, IDA PMID:18567673
- AT5G43745 (ion channel POLLUX-like protein, putative (DUF1012)): located in, IDA PMID:34618095; IEA
- NIP1 (NEP-interacting protein 1): located in, IDA PMID:18567673

Genes annotated directly: located in, IEA (6):
- ANTR2 (Major facilitator superfamily protein)
- AT2G32040 (Major facilitator superfamily protein)
- AT5G49960 (ion channel protein)
- KEA3 (K+ efflux antiporter 3)
- PHT4;1 (phosphate transporter 4;1)
- SUS2

GO term: plastid membrane
Any lipid bilayer that surrounds a plastid or is part of the plastid envelope. Primary plastids (in plants, green algae, red algae, and glaucophytes) are surrounded by two membranes; complex plastids derived from secondary endosymbiosis are surrounded by three or four membranes.
Identifier: GO:0042170
Parent terms: is a organelle membrane; part of plastid envelope
Child terms with annotated genes: plastid outer membrane (72); plastid inner membrane (107); chloroplast membrane (308); amyloplast membrane (1); etioplast membrane (5); chromoplast membrane (1); plastid thylakoid membrane (444)
